Gene list: Angioedema
Species: Homo sapiens
Database: Harmonizome dataset HuGE Navigator Gene-Phenotype Associations
Description: A skin disease characterized by the rapid swelling of the dermis, subcutaneous tissue, mucosa and submucosal tissues. (Human Disease Ontology, DOID_1558)
Set type: phenotype
Association: gene-phenotype associations by automated GWAS curation
Measurement: genetic association by text-mining

Genes (17):
MME, FBXL7, ETV6, RIMS1, BICC1, F12, ACE, ABI3BP, BDKRB2, GALNT3, RAD51B, TP53, HLF, PRKCQ, XPNPEP2, COL24A1, TGFB1
